# nuclear androgen receptor binding

Organism: Gallus gallus
Source: Gene Ontology annotations
Aspect: molecular function
Evidence codes: IBA biological aspect of ancestor; IEA electronic annotation

Binding to a nuclear androgen receptor.

Genes annotated directly (1):
- A0A8V0XAB0: enables, IBA; IEA

Genes annotated directly: enables, IEA (17):
ARID5A, CALR, DDX5, EP300, FOXP1, KDM1A, KDM3A, KDM4C, NSD1, PARK7, PKN3, PRKCB, RNF14, RNF6, SMARCA4, SNW1, TMF1

Identifier: GO:0050681
Synonyms: AR binding
Parent terms: is a nuclear receptor binding
